Organism: Dictyostelium discoideum
Source: Gene Ontology annotations
Aspect: molecular function
Evidence codes: IEA electronic annotation

Genes annotated directly (1):
- DDB_G0289195 (arginase/agmatinase/formiminoglutamase family protein): enables, IEA

Further genes annotated to more specific terms (1):
allC

GO term: hydrolase activity, acting on carbon-nitrogen (but not peptide) bonds, in linear amidines
Catalysis of the hydrolysis of any non-peptide carbon-nitrogen bond in a linear amidine, a compound of the form R-C(=NH)-NH2.
Identifier: GO:0016813
Parent terms: is a hydrolase activity, acting on carbon-nitrogen (but not peptide) bonds
Child terms with annotated genes: allantoicase activity (1); arginase activity (1)
